Disease: atrial standstill 1
Species: Mus musculus
Database: Alliance of Genome Resources disease annotations
Description: A heart conduction disease that is characterized by a transient or permanent absence of electrical and mechanical atrial activity and that has material basis in coinheritance of a variant in the SCN5A gene in combination with a rare connexin-40 genotype.
Identifier: DOID:0080662
Synonyms: Atrial Cardiomyopathy with Heart Block; Atrial Standstill; Atrial Standstill 1, Digenic; ATRST1; familial cardiomyopathy with conduction disturbance
Parent terms: is a autosomal dominant disease; is a heart conduction disease; is a Atrial Dilation and Standstill; is a Heart Block
Evidence codes: IEA electronic annotation

Associated genes (1):
- Gja5 (gap junction protein, alpha 5): implicated via orthology, IEA based on GJA5 (Hsa)
